microRNA set: extrinsic component of cytoplasmic side of plasma membrane
Species: Homo sapiens
Database: miEAA, miRPathDB GO Cellular component mature

microRNAs (3):
hsa-miR-133a-5p hsa-miR-193b-3p hsa-miR-200b-3p
